GO term: mRNA alternative polyadenylation
Species: Xenopus tropicalis
Database: Gene Ontology annotations
Description: The process of generating multiple mRNA molecules with variable 3'-end length formation from a given pre-mRNA by differential use of cleavage and polyadenylation signals (pA signals).
Identifier: GO:0110104
Parent terms: is a mRNA 3'-end processing
Aspect: biological process
Evidence codes: IBA biological aspect of ancestor

Genes annotated directly (2):
- cpsf6 (cleavage and polyadenylation specific factor 6): involved in, IBA
- cpsf7 (cleavage and polyadenylation specific factor 7): involved in, IBA
